# gamma-tubulin binding (GO:0043015)

Organism: Homo sapiens
Source: miEAA, GO Annotations indirect mature

microRNAs (399):
hsa-miR-34a-5p, hsa-miR-130a-3p, hsa-miR-4659a-3p, hsa-miR-3191-5p, hsa-miR-34c-5p, hsa-miR-541-5p, hsa-miR-548l, hsa-miR-3133, hsa-miR-6515-3p, hsa-miR-7159-3p, hsa-miR-6876-5p, hsa-miR-6781-5p, hsa-miR-7114-5p, hsa-miR-6809-3p, hsa-miR-8067, hsa-miR-4692, hsa-miR-4768-5p, hsa-miR-421, hsa-miR-7160-5p, hsa-miR-653-3p, hsa-miR-520g-3p, hsa-miR-4691-3p, hsa-miR-500a-5p, hsa-miR-1304-3p, hsa-miR-5187-3p,
hsa-miR-526b-5p, hsa-miR-3162-3p, hsa-miR-1252-3p, hsa-miR-21-5p, hsa-miR-548aj-5p, hsa-miR-5587-5p, hsa-miR-6825-5p, hsa-miR-543, hsa-miR-202-5p, hsa-miR-6879-3p, hsa-miR-3652, hsa-miR-4273, hsa-miR-6501-3p, hsa-miR-412-3p, hsa-miR-4797-5p, hsa-miR-215-3p, hsa-miR-140-3p, hsa-miR-1179, hsa-miR-4284, hsa-miR-3605-5p, hsa-miR-505-5p, hsa-miR-34b-3p, hsa-miR-122-5p, hsa-miR-1237-5p, hsa-miR-7844-5p,
hsa-miR-548e-3p, hsa-miR-548az-5p, hsa-miR-339-5p, hsa-miR-4632-3p, hsa-miR-3921, hsa-miR-141-5p, hsa-miR-3651, hsa-miR-337-3p, hsa-miR-5683, hsa-miR-324-3p, hsa-miR-92b-3p, hsa-let-7e-5p, hsa-miR-6504-3p, hsa-miR-130b-5p, hsa-miR-7-5p, hsa-miR-3657, hsa-miR-4680-3p, hsa-let-7b-5p, hsa-miR-548g-5p, hsa-miR-7108-3p, hsa-miR-7977, hsa-miR-548at-5p, hsa-miR-5680, hsa-miR-4642, hsa-miR-651-5p,
hsa-miR-587, hsa-miR-766-5p, hsa-miR-301a-3p, hsa-miR-570-3p, hsa-miR-149-5p, hsa-miR-744-5p, hsa-miR-504-3p, hsa-miR-208a-5p, hsa-miR-4784, hsa-miR-1207-5p, hsa-miR-646, hsa-miR-8066, hsa-miR-423-5p, hsa-miR-503-5p, hsa-miR-4295, hsa-miR-454-3p, hsa-miR-3675-3p, hsa-miR-24-3p, hsa-miR-6722-3p, hsa-miR-1909-3p, hsa-miR-146a-3p, hsa-miR-25-3p, hsa-miR-24-2-5p, hsa-miR-18a-3p, hsa-miR-143-5p,
hsa-miR-199b-5p, hsa-miR-23b-3p, hsa-miR-4524a-5p, hsa-miR-1304-5p, hsa-miR-324-5p, hsa-miR-1247-3p, hsa-miR-4422, hsa-miR-455-5p, hsa-miR-548az-3p, hsa-miR-623, hsa-miR-3666, hsa-miR-636, hsa-miR-19a-3p, hsa-miR-4310, hsa-miR-4695-3p, hsa-miR-181a-5p, hsa-miR-552-5p, hsa-miR-7-1-3p, hsa-miR-4476, hsa-miR-4496, hsa-miR-4303, hsa-miR-3202, hsa-miR-6798-5p, hsa-miR-3150b-3p, hsa-miR-4649-3p,
hsa-miR-4304, hsa-miR-4533, hsa-miR-4685-5p, hsa-miR-4763-3p, hsa-miR-1538, hsa-miR-4705, hsa-miR-4753-3p, hsa-miR-3157-5p, hsa-miR-106b-5p, hsa-miR-6875-3p, hsa-miR-208b-5p, hsa-miR-4282, hsa-miR-4697-5p, hsa-miR-26b-5p, hsa-miR-520d-5p, hsa-miR-3119, hsa-miR-190a-3p, hsa-miR-6893-5p, hsa-miR-3617-5p, hsa-miR-15b-5p, hsa-miR-891a-3p, hsa-miR-4272, hsa-miR-20b-5p, hsa-miR-106a-3p, hsa-miR-5693,
hsa-miR-130b-3p, hsa-miR-548f-5p, hsa-miR-5001-3p, hsa-miR-2117, hsa-miR-125a-3p, hsa-miR-182-5p, hsa-miR-5697, hsa-miR-5698, hsa-miR-4774-3p, hsa-miR-335-5p, hsa-miR-590-3p, hsa-miR-3155a, hsa-miR-3646, hsa-miR-103a-3p, hsa-miR-301b-3p, hsa-miR-1277-5p, hsa-miR-1183, hsa-miR-1257, hsa-miR-6077, hsa-miR-6791-3p, hsa-miR-596, hsa-miR-216b-3p, hsa-miR-582-3p, hsa-miR-32-5p, hsa-miR-8485,
hsa-miR-2116-3p, hsa-miR-199a-5p, hsa-miR-4524b-5p, hsa-miR-4999-3p, hsa-miR-3184-5p, hsa-miR-148a-3p, hsa-miR-181d-5p, hsa-miR-107, hsa-miR-6884-3p, hsa-miR-548ar-3p, hsa-miR-98-5p, hsa-miR-6776-3p, hsa-miR-484, hsa-miR-3685, hsa-miR-6808-5p, hsa-miR-5571-5p, hsa-miR-4669, hsa-miR-1290, hsa-miR-6840-3p, hsa-miR-1287-5p, hsa-miR-15a-5p, hsa-miR-342-3p, hsa-miR-181c-5p, hsa-miR-518a-5p, hsa-miR-99a-5p,
hsa-miR-1265, hsa-miR-3137, hsa-miR-1827, hsa-miR-211-5p, hsa-miR-5585-5p, hsa-miR-3135b, hsa-miR-1915-3p, hsa-miR-1910-3p, hsa-miR-526b-3p, hsa-miR-433-5p, hsa-miR-943, hsa-miR-512-3p, hsa-miR-128-1-5p, hsa-miR-4745-3p, hsa-miR-550b-2-5p, hsa-miR-6507-5p, hsa-let-7c-3p, hsa-miR-4307, hsa-miR-641, hsa-miR-20a-5p, hsa-miR-363-3p, hsa-miR-7162-3p, hsa-miR-548a-3p, hsa-miR-301a-5p, hsa-miR-183-5p,
hsa-miR-519a-3p, hsa-miR-4744, hsa-miR-2278, hsa-miR-6787-3p, hsa-miR-513a-3p, hsa-miR-6773-3p, hsa-miR-6837-5p, hsa-miR-106a-5p, hsa-miR-6764-5p, hsa-miR-3167, hsa-miR-548t-5p, hsa-miR-582-5p, hsa-miR-6838-5p, hsa-miR-892a, hsa-miR-7154-3p, hsa-miR-624-3p, hsa-miR-7847-3p, hsa-miR-26a-5p, hsa-miR-6508-5p, hsa-miR-424-5p, hsa-miR-4465, hsa-miR-30c-5p, hsa-miR-93-3p, hsa-miR-1228-3p, hsa-miR-7156-5p,
hsa-miR-4684-5p, hsa-miR-500b-3p, hsa-miR-519b-3p, hsa-miR-17-5p, hsa-miR-4726-3p, hsa-miR-128-2-5p, hsa-miR-4440, hsa-miR-6837-3p, hsa-miR-6754-3p, hsa-miR-629-3p, hsa-miR-4262, hsa-miR-128-3p, hsa-miR-331-3p, hsa-miR-3185, hsa-miR-6499-3p, hsa-miR-548x-5p, hsa-miR-4755-5p, hsa-miR-181b-5p, hsa-miR-410-3p, hsa-miR-4775, hsa-miR-483-3p, hsa-miR-580-5p, hsa-miR-330-3p, hsa-miR-1297, hsa-miR-505-3p,
hsa-miR-3679-5p, hsa-miR-5186, hsa-miR-4512, hsa-miR-7106-5p, hsa-miR-5006-3p, hsa-miR-6736-3p, hsa-miR-4503, hsa-miR-6760-3p, hsa-miR-548n, hsa-miR-548f-3p, hsa-miR-3163, hsa-miR-216a-5p, hsa-miR-3919, hsa-miR-548aw, hsa-miR-564, hsa-miR-4468, hsa-miR-4488, hsa-miR-1256, hsa-miR-6836-3p, hsa-miR-4743-5p, hsa-miR-92a-3p, hsa-miR-7157-5p, hsa-miR-6833-3p, hsa-miR-95-5p, hsa-miR-491-5p,
hsa-miR-509-3p, hsa-miR-146a-5p, hsa-miR-6829-3p, hsa-miR-6890-3p, hsa-miR-124-3p, hsa-miR-7113-5p, hsa-miR-3915, hsa-miR-6749-3p, hsa-miR-940, hsa-miR-378j, hsa-miR-129-5p, hsa-miR-545-3p, hsa-miR-524-5p, hsa-miR-8065, hsa-miR-527, hsa-miR-4670-3p, hsa-miR-3152-5p, hsa-miR-221-3p, hsa-miR-595, hsa-miR-1227-3p, hsa-miR-5582-3p, hsa-miR-876-5p, hsa-miR-6753-5p, hsa-miR-4514, hsa-miR-548m,
hsa-miR-765, hsa-miR-1243, hsa-miR-6511a-5p, hsa-miR-520h, hsa-miR-4653-5p, hsa-miR-578, hsa-miR-93-5p, hsa-miR-16-5p, hsa-miR-6823-5p, hsa-miR-3662, hsa-miR-148b-3p, hsa-miR-497-5p, hsa-let-7a-5p, hsa-miR-5011-5p, hsa-miR-6513-3p, hsa-miR-4689, hsa-miR-4715-5p, hsa-miR-152-3p, hsa-miR-519c-3p, hsa-miR-668-3p, hsa-miR-615-3p, hsa-miR-3160-5p, hsa-miR-3658, hsa-miR-4659b-3p, hsa-miR-548c-3p,
hsa-miR-382-3p, hsa-miR-24-1-5p, hsa-miR-192-5p, hsa-miR-519d-3p, hsa-miR-3115, hsa-miR-513c-3p, hsa-miR-7703, hsa-miR-1306-5p, hsa-miR-3065-5p, hsa-miR-7-2-3p, hsa-miR-4699-3p, hsa-miR-4779, hsa-miR-197-3p, hsa-miR-1224-5p, hsa-miR-4259, hsa-miR-4764-5p, hsa-miR-3606-3p, hsa-miR-7159-5p, hsa-miR-7158-5p, hsa-miR-520f-3p, hsa-miR-1245a, hsa-miR-6805-5p, hsa-miR-320a-3p, hsa-miR-1468-3p, hsa-miR-204-5p,
hsa-miR-302c-3p, hsa-miR-19b-3p, hsa-miR-1236-3p, hsa-miR-302c-5p, hsa-miR-301b-5p, hsa-miR-1185-5p, hsa-miR-367-3p, hsa-miR-4430, hsa-miR-4325, hsa-miR-193b-3p, hsa-miR-4772-3p, hsa-miR-3155b, hsa-miR-6858-5p, hsa-miR-6778-3p, hsa-miR-6839-5p, hsa-miR-548p, hsa-miR-556-5p, hsa-miR-576-3p, hsa-miR-6894-5p, hsa-miR-377-3p, hsa-miR-195-5p, hsa-miR-4427, hsa-miR-1301-3p, hsa-miR-215-5p
